Gene list: STAT5A_ENCODE
Species: Homo sapiens
Database: Enrichr library ENCODE and ChEA Consensus TFs from ChIP-X
Set type: target genes near binding peaks of a transcription factor in ChIP experiments

Genes (233):
ACTR3C, ADGRF3, AIM2, AMZ2P1, AP4S1, ARF4, ARPC5L, ATM, ATP2C1, ATP5IF1, BCL6, BLCAP, BLVRB, BRCA2, BRIX1, C12orf57, C1RL, C1RL-AS1, CANX, CCDC71L, CD59, CFAP298, CHCHD2, COMT, COX7A2L,
CYB5R4, DDIT4, DDX23, DNAAF10, DNAAF5, DNAJB2, DNAJB4, DNAJC9, DNAJC9-AS1, EGR1, EHBP1L1, ELOF1, EPS15, FAM78A, FBXO22, FKBP8, FRG1, FTH1, GADD45A, GDE1, GLB1, GNB1L, GOLGA2, GPCPD1, H1-2,
H1-4, H2AC11, H2AC12, H2AC13, H2AC17, H2AC20, H2AC21, H2AC4, H2AC6, H2AC8, H2AZ2, H2BC11, H2BC12, H2BC13, H2BC17, H2BC21, H2BC4, H2BC5, H2BC8, H3C10, H3C12, H3C2, H4C2, H4C3, H4C4,
H4C5, H4C8, H4C9, HBP1, HECTD3, HELB, HERC1, HINT3, HIRA, HMBS, HYI, IGF2BP3, IMP3, KMT2A, KMT2E, LAPTM4A, LOC100507250, LOC100507346, LOC286367, LOC344967, LRRC61, LYL1, LZTR1, MAD2L1BP, MAP1LC3B2,
MAPK1, MAPK14, MED15, MELTF, MIB2, MIR142, MIR17HG, MIR21, MIR3143, MIR3190, MIR3191, MIR632, MIR92B, MORC3, MRPL40, MSH4, MST1, MUC1, MYL12A, N4BP2, NBPF1, NDUFV1, NFE2L2, NPAT, NR1H2,
NRDC, NSL1, NUCB1, NUP107, PANK3, PBK, PCIF1, PDRG1, PGD, PHF19, PIGC, PITHD1, PKM, PNO1, POLDIP3, POLM, POLR3B, PPOX, PPP1R15A, PPP1R16B, PRKAR1B, PRPSAP1, PRXL2B, PSMC6, QSOX1,
RAB21, RAD1, RANBP1, RBIS, RCC1, RCHY1, REPS1, RFT1, RFX1, RHBDD1, RHOBTB3, RNF123, RNU11, RNU12, RNU4ATAC, RTL10, SDE2, SEC22B, SELENOI, SEMA4B, SERINC5, SIPA1, SLC25A37, SLC25A44, SLC25A51,
SLC27A4, SLC39A3, SNHG3, SNHG32, SNORA70, SNORD22, SNORD31, SNORD48, SOCS2, SOCS3, SPATA2, SPTLC1, SSH1, SSX2IP, STMP1, STRN3, SWI5, SYF2, TATDN3, THAP6, THAP7, THAP7-AS1, THG1L, TIMM10, TLCD1,
TMEM248, TMEM64, TMPPE, TOMM6, TOP3B, TRAF6, TRAPPC14, TRMT2A, TSPOAP1, TTC32, TTI2, TULP2, TXN, TXN2, TXNRD2, UBE2L3, UHMK1, UROD, VPS9D1, WARS1, WDR25, WDR74, YIPF4, ZC3HC1, ZNF197,
ZNF207, ZNF276, ZNF398, ZNF425, ZNF688, ZNF74, ZNF778, ZSCAN31
